Vici syndrome
Caenorhabditis elegans, Alliance of Genome Resources disease annotations

A syndrome characterized by callosal agenesis, cataracts, cardiomyopathy, combined immunodeficiency and hypopigmentation. It has material basis in mutation in the EPG5 gene on chromosome 18q12.3.

Identifier: DOID:0060356
Synonyms: absent corpus callosum, cataract immunodeficiency; EPG5-RELATED CONDITION; immunodeficiency with cleft lip/palate, cataract, hypopigmentation, and absent corpus callosum; VICIS
Parent terms: is a autosomal recessive disease; is a syndrome; is a cataract; is a Agenesis of Corpus Callosum
Evidence codes: IEA electronic annotation

Associated genes (1):
- epg-5 (Ectopic P granules protein 5): implicated via orthology, IEA based on EPG5 (Hsa), Epg5 (Dme), epg5 (Dre)
